abnormal cell adhesion
Mus musculus (genes given as human orthologs), Harmonizome dataset MPO Gene-Phenotype Associations

altered ability of a cell to adhere to another cell or to a non-cellular component of the environment (Mammalian Phenotype Ontology, MP_0003566)

Link: http://www.informatics.jax.org/searches/Phat.cgi?id=MP:0003566
Set type: phenotype
Association: gene-phenotype associations from phenotyping studies of knockout mice
Measurement: association by various assays depending on phenotype

Genes (49):
- ACTN4 (actinin alpha 4)
- BCL2 (BCL2 apoptosis regulator)
- BRCA1 (BRCA1 DNA repair associated)
- CALR (calreticulin)
- CDH1 (cadherin 1)
- COL13A1 (collagen type XIII alpha 1 chain)
- CRIPTO (cripto, EGF-CFC family member)
- DAAM1 (dishevelled associated activator of morphogenesis 1)
- DLC1 (DLC1 Rho GTPase activating protein)
- DNM1L (dynamin 1L)
- DSG3 (desmoglein 3)
- FERMT2 (FERM domain containing kindlin 2)
- FNDC3B (fibronectin type III domain containing 3B)
- GMNN (geminin DNA replication inhibitor)
- ITGA11 (integrin subunit alpha 11)
- ITGA2 (integrin subunit alpha 2)
- ITGA2B (integrin subunit alpha 2b)
- ITGA8 (integrin subunit alpha 8)
- ITGAM (integrin subunit alpha M)
- ITGB1 (integrin subunit beta 1)
- ITGB3 (integrin subunit beta 3)
- MFGE8 (milk fat globule EGF and factor V/VIII domain containing)
- MRTFB (myocardin related transcription factor B)
- MTSS1 (MTSS I-BAR domain containing 1)
- MYH11 (myosin heavy chain 11)
- MYH9 (myosin heavy chain 9)
- MYO1F (myosin IF)
- NCKIPSD (NCK interacting protein with SH3 domain)
- PAK4 (p21 (RAC1) activated kinase 4)
- PALLD (palladin, cytoskeletal associated protein)
- PAX5 (paired box 5)
- POMT2 (protein O-mannosyltransferase 2)
- POR (cytochrome p450 oxidoreductase)
- POSTN (periostin)
- PPP5C (protein phosphatase 5 catalytic subunit)
- PTPRA (protein tyrosine phosphatase receptor type A)
- RAPGEF1 (Rap guanine nucleotide exchange factor 1)
- RAPGEF2 (Rap guanine nucleotide exchange factor 2)
- RAPGEF6 (Rap guanine nucleotide exchange factor 6)
- RHOB (ras homolog family member B)
- SDC4 (syndecan 4)
- SERPINB5 (serpin family B member 5)
- SHC1 (SHC adaptor protein 1)
- SLIT2 (slit guidance ligand 2)
- TGM2 (transglutaminase 2)
- TNS1 (tensin 1)
- VCL (vinculin)
- VEZT (vezatin, adherens junctions transmembrane protein)
- ZYX (zyxin)
